GO0004630 phospholipase d activity
Rattus norvegicus, miEAA, miRWalk GO mature

microRNAs (5):
- rno-let-7e-5p
- rno-let-7e
- rno-miR-494-3p
- rno-let-7a-5p
- rno-let-7d-5p
